myeloid progenitor cell
Homo sapiens, Harmonizome dataset TISSUES Curated Tissue Protein Expression Evidence Scores

One of the two stem cells derived from hematopoietic stem cells, the other being the lymphoid progenitor cell. Derived from these myeloid progenitor cells are the erythroid progenitor cells and the myeloid cells. (BRENDA Tissue and Enzyme Source Ontology, BTO_0004730)

Set type: tissue
Association: protein-tissue associations by integrating evidence from manual literature curation
Measurement: association by literature curation

Genes (670):
TMSB15A, MAP2K2, EPB42, SPTBN1, P4HB, TNS1, SOAT1, SBDS, RAB14, TREM1, PELO, TNIK, CTSK, ERP44, RARS1, CARD9, PUDP, NCK2, FPR2, APRT, CYB5R3, CES1, ECH1, YWHAH, C3,
PFKL, MYO18B, PRKAB1, RUVBL2, SERPINB2, CYB5A, SORT1, CCL24, PSMD5, LILRB4, CLEC17A, TUBB1, GPR171, F11R, RUVBL1, CD9, CLTC, PNP, CFL1, FBP1, PTDSS2, ABLIM3, SERPINB1, DBN1, CD109,
RAB3GAP2, ZW10, ERO1B, TM9SF4, CD151, ALAD, NRBP1, CCL17, MOB1A, STK10, CCNY, VSTM1, ME2, NAPA, C1QA, BLVRB, FERMT3, GSN, HBEGF, ACTG1, STARD3NL, MSN, DAZAP2, PLOD2, PTK2B,
MPP1, ASAP2, MIF, ASAP1, GBF1, ALDOA, TMEM176B, MAGED2, CCT4, PLSCR1, BNIP2, ABLIM1, ALDH1A1, CTIF, GP9, RALBP1, DBNL, MYO9B, GATB, GAS2L1, REPS1, CLASP1, SLAMF7, MAPK1, SRP19,
AHSG, RHOA, DDT, CLIP2, JPT1, FAAH, TFE3, EIF4EBP1, ZFPM1, CAPN2, SERPINA1, IQGAP2, AMPD2, VCL, CYB5R1, CXCL11, PCDHA2, TYROBP, CCRL2, TM4SF19, ATP2B1, LILRA6, CALU, ACP5, SCARF1,
ADRA2A, CAP1, PRRC2A, PPBP, RAB6A, PSEN1, SRGAP3, RAB11A, UBE4A, HCAR2, OSTF1, MAP3K2, CHMP2A, SEC22B, TKT, DOK1, SUSD1, GSTP1, BAG6, GLB1, PDE4A, SAMHD1, CDKN2D, SORD, OSBPL3,
OAS3, IRF8, ABCA10, EIF3D, SLC9A1, HSPD1, PSMC2, SPN, CLEC4D, PRDX6, STIM1, MYLK, COG5, VWF, ZNF688, SLC66A1, SH3GL1, AP3B1, LYN, RGS18, CYSLTR1, RAP2B, TLN1, CTSG, COPB2,
ARPC2, ARHGEF12, PPP1R2, PRR4, ABCA6, YWHAQ, YARS1, TAOK1, ARHGAP35, TMEM245, BOLA2B, SNORA29, EXOC1, PPP1R12A, ADAM17, ANKRD12, CD47, MAP3K7, CAPZB, CD300E, ATP6V1E1, LGALS1, EPS15, SRP68, DOK3,
P2RY1, EIF2S3, RPS14, ARHGAP1, C9, PDLIM7, LANCL1, TSC1, CAMK1, TNIP3, LMAN1, EMD, TXNL1, TCIRG1, DDX18, TC2N, CAT, DMTN, CXCL1, CD68, SEPTIN11, ZNF185, PRKCD, SLA, MAP4K3,
ABCF1, SHANK3, AGFG1, DDTL, DNM1, TIMP1, KRT1, NSFL1C, LY6E, LTBP1, P2RX1, SEPTIN6, VAMP3, ABHD16A, FHL1, LILRA3, ACBD3, USP24, CD226, HSP90AA1, GAPDH, WAS, FGA, GPD2, PRKAA1,
GPD1, GP1BB, FHOD1, IFT81, DSTN, SYK, CLEC10A, CAPZA2, NFKBIA, CCL23, PGRMC1, NFKBIL1, RABEP1, EIF5B, RPN2, CDC42EP1, PRKAR2A, ADD3, COTL1, OSBP, RAPGEF2, ARG2, ENDOD1, TRIP10, ZNF785,
RAN, HUWE1, CLIP1, HTR2A, ATP6V0D1, SIRPA, CCT6A, HSP90B1, SEC13, TRPC6, PPP1CB, BBS1, MAP4, GRAP2, VDAC2, GIT1, COXFA4L3, LRMDA, BCKDHA, FRMD4B, SELP, CASS4, ITPKB, CCR1, CGN,
CCR3, LY6G6F, TTR, EBAG9, RCHY1, SEBOX, SULT1A4, TJAP1, GP1BA, CXCL3, THBS1, HADHB, FUOM, DTD1, SPTB, UBE2K, CTSE, PDCD10, ADD2, CMTM6, DCSTAMP, ATP5PO, MTDH, STOM, HINT1,
NOS3, DCXR, PRKCA, RSU1, SERPINC1, ANK1, PPID, AP1M1, KALRN, RASA3, ARIH1, EIF4G2, KRT12, PRKCSH, PLA2G4A, CLU, ARHGAP6, ZC3HAV1, CDS2, SNX17, COPS3, SCAMP2, PTGS1, YWHAE, ZDHHC8,
ABCA7, FYN, RETREG2, MAP3K11, PEAR1, CD14, MAPK14, RHCE, NCAPG, RAB1A, NFKBIZ, PRG4, IVD, FARSA, HLA-A, SEMA4D, TBXAS1, PDCD5, SYAP1, IL6ST, SCRN1, ACTB, RUNX1T1, MLC1, HPGDS,
LYPLAL1, SCFD1, CHIT1, ANKS1A, PDLIM5, ALB, CANX, CERS2, TUFM, FGG, ARPC1A, SUGT1, NEK2, ASAH1, SNAP23, PTPN7, PPP1CA, ATL1, ITGA2, CD27, LITAF, GATA1, NPHS1, PPIA, RAB31,
GLO1, FYB1, SYNRG, SIGLEC14, PRKAR1A, STX7, FBXL20, TMEM40, G6PD, FLNC, ATP2B4, SLC18A2, PIK3C2B, PPME1, CXCL9, UBA7, NEU1, ATP8A1, ADCY6, ACSS2, LAT, HBA2, DNM1L, SCO2, ANXA3,
TMX1, SKP1, TUBA4A, APP, EMILIN2, TST, RAB37, TNFSF13B, BANP, SHC2, MYO18A, SLC6A4, MTHFD1, STXBP5, ITGB3, ZYX, PTGES3, EHD3, TSC22D4, RAP1B, PYGB, PAK2, PKM, DNAJC5, SNTB1,
PPA2, ARHGEF2, LIMA1, CMPK1, NHERF1, GRK2, CXCL5, MYH9, ATP10D, IFI35, CAVIN2, PCMT1, HHEX, ARPC5, MT1E, MAP1B, UBE2G1, ETF1, GNG5, EEF1G, FGD3, MTSS1, TOMM70, TXN, CTPS1,
EIF4G3, ADAM10, ACLY, PGK1, ACTN1, MANF, BTK, M1AP, PDIA3, ABI1, MICALL2, MARK2, F5, PARG, CD300LD, ERBIN, DYNLRB1, NCK1, NAGK, MAPRE2, IL36B, CCR5, GMIP, FCAR, SKIC2,
SEPTIN2, BMI1, PRMT5, UTY, PSMD11, MED15, S100A6, PGM2, CTTN, EIF4ENIF1, RAB32, ISL1, ARL6IP5, BOLA2, GP6, ABCA9, CCDC6, EPB41, LSM14A, EIF2B5, PRDX2, C1QC, HPSE, EMILIN1, MMRN1,
RALA, LIMS1, TBXA2R, MAP3K5, HSPE1, CLPTM1, PDE3A, VASP, ARPC3, ANKIB1, VAPB, LILRB2, MT1H, MPIG6B, SVIL, SIGLEC1, CLIC4, IPO7, RAP1A, WDR1, GFUS, MYCBP, TMBIM1, FLII, RPL26,
SNX3, HBA1, LCP2, TGFB1, CD63, CCT2, BCR, MARK3, VCP, PTPN12, YWHAZ, CD36, SYTL4, IRS2, IL1B, OSCAR, SLC39A7, MAPK13, YWHAB, KSR1, CD2AP, PDAP1, PRKCB, ATP2A3, UBASH3B,
RUNX1, FLNA, LASP1, LPIN2, NCKIPSD, CEACAM1, HSPB1, ADD1, TPM4, RAB11B, NPLOC4, MINK1, CXCR4, EIF4H, FGB, IFNAR2, TAGLN2, TLR5, GLDC, TJP2, PDLIM1, YWHAG, VMO1, LY6G6D, PPP1R14A,
SMS, OASL, TPM3, PDHA1, DBI, DAD1, LY86, KIF13B, TMEM109, COG3, EIF4G1, DUSP7, SRC, HYOU1, ACHE, AP3D1, ESYT1, STK39, CTSS, PCDHB16, ECE1, DCTN2, GSR, MMP12, CARHSP1,
TREML1, NDUFA11, MAP4K4, HTT, EHD1, RTN1, DIAPH1, VDAC1, COASY, GP5, HPS4, RAB27B, ATP6V1C1, CSNK2A1, LTC4S, MATK, CD44, PRCC, HDGF, APOA1, MAVS, CCL22, CD58, CTSD, HSP90AB1,
PDE4D, TBC1D5, PSMD12, CNN2, UBE2V2, S100A4, SULT1A3, VPS4B, SEPTIN5, FCER1G, ITGA6, RC3H2, TOR2A, TMEM258, FKBP1A, DOCK10, JOSD2, PLA2G4C, ARG1, CTSA
